# positive regulation of interleukin-15 production

Organism: Sus scrofa
Source: Gene Ontology annotations
Aspect: biological process
Evidence codes: IEA electronic annotation

Any process that activates or increases the frequency, rate, or extent of interleukin-15 production.

Genes annotated directly (1):
- TIRAP (TIR domain containing adaptor protein): involved in, IEA

Identifier: GO:0032738
Synonyms: positive regulation of IL-15 production; up regulation of interleukin-15 production; up-regulation of interleukin-15 production; upregulation of interleukin-15 production
Parent terms: is a positive regulation of cytokine production; is a regulation of interleukin-15 production
Regulates: positively regulates interleukin-15 production
